Organism: Mus musculus
Source: Gene Ontology annotations
Aspect: molecular function
Evidence codes: IEA electronic annotation; IMP mutant phenotype; ISO sequence orthology; ISS sequence or structural similarity

Genes annotated directly (3):
- Csgalnact1 (chondroitin sulfate N-acetylgalactosaminyltransferase 1): enables, IEA; ISS; ISO
- Csgalnact2 (chondroitin sulfate N-acetylgalactosaminyltransferase 2): enables, IEA
- Extl2 (exostosin-like glycosyltransferase 2): enables, IMP PMID:12562774

GO term: glucuronylgalactosylproteoglycan 4-beta-N-acetylgalactosaminyltransferase activity
Catalysis of the reaction: D-glucuronyl-1,3-beta-D-galactosylproteoglycan + UDP-N-acetylgalactosamine = N-acetyl-D-galactosaminyl-1,4-beta-D-glucuronyl-1,3-beta-D-galactosylproteoglycan + UDP.
Identifier: GO:0047237
Synonyms: glucuronylgalactosylproteoglycan beta-1,4-N-acetylgalactosaminyltransferase activity; N-acetylgalactosaminyltransferase I activity
Parent terms: is a acetylgalactosaminyltransferase activity
